Organism: Homo sapiens
Source: Harmonizome dataset HMDB Metabolites of Enzymes
Set type: metabolite
Association: protein-metabolite associations by manual literature curation
Measurement: association by literature curation

Genes (42):
ABHD4 ATP10A ATP10B ATP10D ATP11A ATP11B ATP11C ATP8A1 ATP8A2 ATP8B1 ATP8B2 ATP8B3 ATP8B4 ATP9A CEPT1 NAPEPLD PEBP1 PEBP4 PEMT PISD PLA2G10 PLA2G12B PLA2G1B PLA2G2D PLA2G2E
PLA2G2F PLA2G3 PLA2G4A PLA2G4B PLA2G5 PLA2G6 PLD1 PLD2 PLD3 PLD4 PLSCR1 PLSCR2 PLSCR3 PLSCR4 PLSCR5 PLTP SELENOI

Gene set: PE(18:4(6Z,9Z,12Z,15Z)/18:3(9Z,12Z,15Z))
Link: http://www.hmdb.ca/metabolites/HMDB09194
